Compound: PD071361
Species: Homo sapiens
Database: Probes & Drugs

Targets (21):
- CHRM1 (cholinergic receptor muscarinic 1): biochemical pActivity 5.69
- CHRM2 (cholinergic receptor muscarinic 2): biochemical pActivity 5.69
- CHRM3 (cholinergic receptor muscarinic 3): biochemical pActivity 5.69
- CHRM4 (cholinergic receptor muscarinic 4): biochemical pActivity 5.69
- CHRM5 (cholinergic receptor muscarinic 5): biochemical pActivity 5.69
- CYP1A2 (cytochrome P450 family 1 subfamily A member 2): biochemical pActivity 4.7
- CYP2C19 (cytochrome P450 family 2 subfamily C member 19): biochemical pActivity 5.4
- CYP2D6 (cytochrome P450 family 2 subfamily D member 6 (gene/pseudogene)): biochemical pActivity 7.4
- CYP3A4 (cytochrome P450 family 3 subfamily A member 4): biochemical pActivity 4.5
- DRD1 (dopamine receptor D1): biochemical pActivity 7.57
- DRD2 (dopamine receptor D2): biochemical pActivity 7.57
- DRD3 (dopamine receptor D3): biochemical pActivity 7.57
- DRD4 (dopamine receptor D4): biochemical pActivity 7.57
- DRD5 (dopamine receptor D5): biochemical pActivity 7.57
- HTR2A (5-hydroxytryptamine receptor 2A): cellular pActivity 8.52
- HTR2C (5-hydroxytryptamine receptor 2C): cellular pActivity 8.52
- HTR3A (5-hydroxytryptamine receptor 3A): cellular pActivity 7.08
- HTR3B (5-hydroxytryptamine receptor 3B): cellular pActivity 7.08
- LEF: biochemical pActivity 4.5
- MAPT (microtubule associated protein tau): biochemical pActivity 4.65
- TP53 (tumor protein p53): biochemical pActivity 4.5
